# NAD+-protein-cysteine ADP-ribosyltransferase activity

Organism: Bos taurus
Source: Gene Ontology annotations
Aspect: molecular function
Evidence codes: IEA electronic annotation

Catalysis of the reaction: L-cysteinyl-[protein] + NAD+ = H+ + nicotinamide + S-(ADP-D-ribosyl)-L-cysteinyl-[protein].

Genes annotated directly (3):
- PARP6 (poly(ADP-ribose) polymerase family member 6): enables, IEA
- SIRT4 (sirtuin 4): enables, IEA
- TIPARP (TCDD inducible poly(ADP-ribose) polymerase): enables, IEA

Identifier: GO:0140803
Parent terms: is a NAD+-protein mono-ADP-ribosyltransferase activity
